PMC5624455 F4
Homo sapiens, Enrichr library PFOCR Pathways 2023

Study: PMC5624455
Set type: genes read from a pathway figure of a published paper
Resource: https://pfocr.wikipathways.org/

Genes (14):
- CRK (CRK proto-oncogene, adaptor protein)
- FER (FER tyrosine kinase)
- CD44 (CD44 molecule (IN blood group))
- TH (tyrosine hydroxylase)
- ITGAL (integrin subunit alpha L)
- CD4 (CD4 molecule)
- ITGB1 (integrin subunit beta 1)
- RASGRP1 (RAS guanyl releasing protein 1)
- CTTN (cortactin)
- PXN (paxillin)
- ITGB2 (integrin subunit beta 2)
- JAM2 (junctional adhesion molecule 2)
- ITGA4 (integrin subunit alpha 4)
- VASP (vasodilator stimulated phosphoprotein)
